Interleukin-23 (IL23)
Therapeutic Target Database, successful target

Gene: IL23A
Synonyms: UNQ2498/PRO5798; SGRF; P40 subunit of interleukin-23; Interleukin-23 subunit p19; Interleukin-23 subunit alpha; Interleukin 23 subunit alpha; IL-23p19; IL-23-A; IL-23 subunit alpha; IL-23
Class: Cytokine: interleukin
Function: IL-23 may constitute with IL-17 an acute response to infection in peripheral tissues. IL-23 binds to a heterodimeric receptor complex composed of IL12RB1 and IL23R, activates the Jak-Stat signaling cascade, stimulates memory rather than naive T-cells and promotes production of proinflammatory cytokines. IL-23 induces autoimmune inflammation and thus may be responsible for autoimmune inflammatory diseases and may be important for tumorigenesis. Associates with IL12B to form the IL-23 interleukin, a heterodimeric cytokine which functions in innate and adaptive immunity.

Drugs by highest clinical status
Approved: CNTO-1959; Risankizumab (inhibitor); Tildrakizumab (modulator); Ustekinumab
Phase 3: BI 655066; MK-3222; Brazikumab; ABP 654
Phase 2: CNT0-1959
Phase 1: AMG-139; mRNA-2752
